GO0045747 positive regulation of notch signaling pathway
Homo sapiens, miEAA, miRWalk GO mature

microRNAs (39):
- hsa-miR-34a-5p
- hsa-miR-128-3p
- hsa-miR-145-5p
- hsa-miR-302b-3p
- hsa-miR-98-5p
- hsa-miR-93-5p
- hsa-miR-23a-3p
- hsa-miR-562
- hsa-miR-203a-3p
- hsa-miR-192-5p
- hsa-miR-125b-5p
- hsa-miR-429
- hsa-miR-199b-5p
- hsa-miR-181a-5p
- hsa-miR-375-3p
- hsa-miR-215-5p
- hsa-miR-20a-5p
- hsa-let-7e-5p
- hsa-miR-132-3p
- hsa-miR-20b-5p
- hsa-miR-222-3p
- hsa-miR-124-3p
- hsa-miR-200c-3p
- hsa-miR-140-5p
- hsa-let-7b-5p
- hsa-miR-155-5p
- hsa-let-7e
- hsa-miR-524-5p
- hsa-miR-122-5p
- hsa-miR-522-3p
- hsa-miR-296-3p
- hsa-miR-141-3p
- hsa-miR-337-3p
- hsa-miR-34b-3p
- hsa-miR-335-5p
- hsa-miR-126-3p
- hsa-miR-34c-5p
- hsa-miR-92a-3p
- hsa-miR-21-5p
